Organism: Homo sapiens
Source: miEAA, miRPathDB GO Biological process mature

microRNAs (22):
hsa-miR-760, hsa-miR-615-3p, hsa-miR-218-5p, hsa-let-7g-3p, hsa-miR-3940-5p, hsa-miR-4507, hsa-miR-193b-3p, hsa-miR-8057, hsa-miR-34a-5p, hsa-let-7b-5p, hsa-miR-296-3p, hsa-miR-1276, hsa-miR-146a-3p, hsa-miR-423-3p, hsa-let-7a-2-3p, hsa-miR-4766-5p, hsa-miR-138-5p, hsa-miR-877-3p, hsa-miR-652-3p, hsa-miR-6822-3p, hsa-miR-5693, hsa-miR-6839-3p

microRNA set: chromatin assembly or disassembly
